Tonsil-L2-Naive
Homo sapiens, Enrichr library Azimuth 2023

Set type: marker genes of a cell type
Resource: https://azimuth.hubmapconsortium.org/

Genes (9):
- DHRS3 (dehydrogenase/reductase 3)
- EPB41 (erythrocyte membrane protein band 4.1)
- LCK (LCK proto-oncogene, Src family tyrosine kinase)
- LDLRAP1 (low density lipoprotein receptor adaptor protein 1)
- MAN1C1 (mannosidase alpha class 1C member 1)
- MDS2 (myelodysplastic syndrome 2 translocation associated)
- PLA2G2C (phospholipase A2 group IIC)
- RCAN3 (regulator of calcineurin 3)
- TCEA3 (transcription elongation factor A3)
